2',3'-cyclic GMP-AMP synthase activity
Mus musculus, Gene Ontology annotations

Catalysis of the reaction: ATP + GTP = 2 diphosphate + cyclic G-P(2'-5')A-P(3'-5') (cyclic 2',3' GAMP).

Identifier: GO:0061501
Synonyms: 2',3' cyclic GMP-AMP synthase activity; 2',3' cyclic-GMP-AMP synthase activity; cyclic 2',3' GAMP synthase activity
Parent terms: is a cyclic GMP-AMP synthase activity
Aspect: molecular function
Evidence codes: EXP inferred from experiment; IBA biological aspect of ancestor; IDA direct assay; IEA electronic annotation; IMP mutant phenotype; ISO sequence orthology

Genes annotated directly (1):
- Cgas (cyclic GMP-AMP synthase): enables, IMP PMID:23258413; EXP PMID:23647843; IDA PMID:24077100; IDA PMID:26829768; 13 more
